# CD8 T cell effector memory CD45RA, bonemarrow pelvis

Organism: Homo sapiens
Source: Human Reference Atlas ASCT+B tables
Organ: bonemarrow pelvis

Gene markers (9):
CD3D, CCL5, HOPX, GNLY, IFIT3, PRF1, KLRD1, TRAC, NKG7

Protein markers (8):
- CD4-
- CD27+/-
- CD3+
- CD62L+/-
- CD8+
- CD38+
- CD45RA+/-
- CCR7+/-

Located in: Bone marrow
